VN1R5 (Homo sapiens): relations recorded in curated interaction databases

VN1R5 interacts with CEP164 (IntAct/BioGRID) [PMID 26638075]; EZH2 (BioGRID) [PMID 36517590]; FZR1 (BioGRID) [PMID 33306668]; JUN (IntAct) [PMID 25609649].